Organism: Homo sapiens
Source: ChEA3 tissue library, skin
Content: genes co-expressed with the factor in samples of this tissue

Co-expressed genes (300):
SCIMP, CTD-2521M24.4, KCNG4, CMB9-22P13.1, AC016712.1, PSPN, ZNF556, TCF23, PRAM1, ABHD1, NMNAT1, SLC26A8, PDZD7, KLB, ZNF713, NLRP12, FFAR4, ZNF674, LINC03042, RHBG, TMEM266, ATP1A4, RP11-286N22.8, ZNF665, HYPK,
MYT1L, CATSPERG, RP11-346I3.2, NPFFR1, SVOP, CEACAM22P, CRX, STMND1, TRIM73, WDR31, CYP1A2, FRRS1L, IZUMO2, PDCD6IPP2, BNIP3P28, DAND5, HMGB1P39, ZNF835, BCL2L15, CCDC198, TTC16, MEFV, ABCC6, GP2, SYT5,
RP11-229P13.2, SPACA6, AC110926.4, SPIB, FCAR, USHBP1, ACBD7, YWHAQP5, AC009967.3, CYP3A43, LRTOMT, ARL11, NCMAP, SLC28A2, RP11-58E21.1, TVP23C, MTCO1P25, FCRL2, AP006285.1, AP006285.2, CTC-281F24.3, RBM22P2, CABP4, MORN3, HAMP,
PDE4C, SLC27A5, TPTE2P2, CA5A, KCTD19, MPLKIP, RP11-270M14.1, C5AR2, SULT2A1, PDE6B, TSLIG3C, IL12RB1, C2orf81, CATIP, BNIP3P37, SLC36A2, P2RX5-TAX1BP3, CDH18, MTFMT, ASB18, GSTT4, PLA2G2C, ZNF382, HMGN2P46, BRDT,
HCAR1, KCNK3, A1BG, BEND2, ZNF766, MSANTD1, FBXW12, RPS6P20, TMEM105, ADGRD2, SPRYD4, RP11-804M7.1, SLC19A3, SAG, ZNF283, FAM227A, FBXW10, RP11-339B9.1, ZNF554, ZBTB8B, AC073065.3, RP11-586D19.1, RP11-124D2.7, CHST6, SLC19A4P,
RP3-499B10.3, TMEM145, AC074019.2, RSPH10B2, MTND2P12, AP4S1, WNT9B, AC156455.2, FUT1, NOTO, SCN3B, RP11-77H9.1, WDR97, AC111200.2, CTRC, PTGES3L, CDH17, NIBAN3, POLN, RP11-333E13.4, ATAD3C, CFAP74, C2orf92, SMIM31, DMC1,
SRARP, RP11-809N15.3, MRPS17P1, XKR5, DNAJC5B, AGBL4, RPLP0P2, DYDC1, CRYBB2P1, FRMPD3, MAST1, DACT3, MRLN, AMD1P4, PTCHD1, HINFP, RP11-583F2.1, ZNF383, SWSAP1, ELOCP33, VSIG1, TBXA2R, DHODH, ZNF843, PRND,
SLC36A3, RP11-307A17.2, CFAP97D1, ACTG1P9, PPP5D1P, SLC11A1, SNTG1, ZNF785, RP11-347C12.3, ZNF169, RP11-169L17.3, AC012454.4, TMEM191C, TAF8, CASP16P, CEP76, ZNF620, DRC8, AAMDC, ZNF793, LA16C-431H6.6, APOC1P1, ZNF557, EXD1, DFFB,
IZUMO1, VENTX, GYG2P1, PRLHR, NR1I3, RP11-791G16.2, ZIM3, RP11-310N16.1, SLC13A5, FAM9B, ZNF396, RP13-130D24.1, LRRD1, LRRC57, DOCK8-AS1, FBXL18, Z97634.3, ZNF774, AGXT, F2RL3, RP11-566K19.12, RASGRP3, AL354828.1, ERN2, LPO,
HSD17B13, LRRC36, KIF6, ZNF90P3, RP11-52B19.10, PABIR3, RP11-624J6.2, TSLIG1, FFAR2, TMEM213, PAAF1, HSCB, AL049794.1, HECW1, LILRA2, CYP17A1, KCNA7, WFDC8, FER1L5, RPL29P25, AKAP5, PRR19, HAP1, IAPP, GEMIN6,
SH2D6, IYD, METTL2B, TLCD3B, POLR3K, DRAXIN, NOS2P3, ATP5F1EP2, RP11-231P20.2, AC005176.2, RP11-551L14.4, PLEKHD1, HRH4, SPC25, RP11-483G21.3, SPIRE2, OTUD6A, PRR27, CHRNB4, NYAP2, SLC22A11, PNLIPRP1, TBC1D27P, C5AR1, ZNF969P,
PADI4, PCDHGA8, IARS2P1, TERB1, CRIPTO3, RP5-1000K24.2, RPL21P135, RPAIN, PRSS40A, RRN3P1, DNAJB7, CFAP68, TMEM78, CTB-167G5.6, LGSN, DIRAS2, CCDC163, GUSBP5, CFAP92, MARCKSL1P2, LRMDA, GTF2IRD2, SPATA21, RP11-15G8.1, HMGB1P8

Transcription factor: ZNF20 (zinc finger protein 20)
